Organism: Homo sapiens
Source: ChEA3 tissue library, endocrine glands
Content: genes co-expressed with the factor in samples of this tissue

Co-expressed genes (300):
ZNF90P3 KLF2P4 RP11-291L19.1 CEACAM5 KIR3DX1 A2ML1 TCAF2 TREX1 SMPD3 DGCR5 CTD-2206N4.4 EEF1AKMT3 AC090498.1 SRPK3 RASGRP4 CAPN12 KARS1P3 MTND2P31 OR4L1 SERPINB13 AC006499.6 UGT1A4 CDKL4 CYP4F30P ASMT
CSMD1 RP5-1121H13.1 KIRREL2 THEMIS SLC6A14 ZNF699 TRAPPC4 RP11-483G21.3 CCDC15 CHAD RP11-713H12.1 RP11-577H5.5 NAT16 NCDN ELMOD1 MTCO1P11 KRT26 RPL7AP14 POMK GP5 RP11-613M5.2 SEC61G PPIL4 CASK RP11-343C2.9
DACT3 LSM6 ATRIP RP11-1348G14.1 RPL21P18 LRRC36 COMMD1 RP4-775C13.1 ZNF362 NXNL2 TP53AIP1 CFAP68 ACAA2 RP11-452N17.1 ZNF561 TBP PMP2 MED14 AKR1B10 CNOT11 F2RL3 UBE2Q2P1 CTD-3088G3.8 VNN2 RP5-1063M23.3
PDCD6IPP2 AGBL3 VIPR2 AC022210.2 CTB-50L17.14 RP11-2I17.1 CEP44 GTPBP8 C11orf98 LRRC10 BNIPL HOATZ KBTBD2 ZNF835 KARS1 HNRNPA1P3 ZNF266 RND1 AP006285.1 AP006285.2 RNF141 AC012454.4 PCDHGA6 CYC1 BRICD5
RP11-730A19.5 KIN UPK3BL1 ASAH2B AC005154.7 DAND5 WDR31 GTF2H2B NIBAN3 PIP5KL1 BPIFB1 SNRPB ZNF549 WDR3 ABHD18 RP11-302B13.5 AC016582.2 ZNF558 RPS6P20 CCDC171 THAP6 VDAC2 AASS RP11-407P2.1 HMGN2P46
COG8 MX2 PDE3B CACNG8 RHBG GART EFNA1 TMEM106A NEK10 PNPLA1 CRABP2 ALG9 PGA3 TMEM105 PNO1 COX17 LPCAT3 FGD5P1 GPR161 MS4A2 ZNHIT3 DDX19A SKA1 WIZ DCD
TMEM134 SMAD5 SFXN5 DCUN1D2 CRYM FCHO1 TMEM266 GNAQ RRAS SCN2B PIH1D2 ZFP64 RPL21P13 PRORSD1P ZNF577 SLC35A5 ZNF788P POMP AL645728.1 BEST1 EIF2S2 RPS3AP46 KCNK6 MIOX PSMG1
POP4 CDH12 MTATP6P2 RP11-402K9.1 EFCAB11 ADRA1A MVB12A OLAH LRTM1 CCDC51 TBC1D32 DISP2 EIF5AP2 CDH17 DAAM1 ZNF333 P3H4 CEBPA FBXL8 PKD1L2 FAM184B RP11-267J23.1 CROCCP2 SCLY KRABD5
ZNF70 GABRA3 ZNF280B HMGB1P8 WARS2 C19orf25 XPNPEP3 RPL21P7 ARRB1 SNX15 PTPN2 FPR2 ZNF780B ANKDD1A GUSBP1 ADH7 ZNF785 XRRA1 LDLRAD2 TMC2 RHBDF2 MRPS23 ANKRD54 SLC22A11 HINFP
CNTNAP3B MTND4LP30 CD226 AC009967.3 NEXN MTRNR2L13 ZNF528 CDIN1 PIGR ZNF585B MFN1 SEZ6 CXCR2 PSG5 KBTBD12 TMEM91 TDRD12 MSRB3 SLC60A2P1 ZNF286B KCNJ6 PSMF1 PAQR8 MED19 ZMYM5
ABCC6 CCNI2 PSMG3 TBX4 CPT2 C18orf32 AC005251.3 C2CD3 MARVELD3 RP11-179A10.2 ST20 ZNG1F MLST8 ZNF419 ATRAID TMEM117 PLCXD1 TBR1 DPH6 LINC02210 SHH RHOXF2B SLC24A4 CLCN2 MTND6P4
SOX11 PPP3CA MTFMT ARID3A TTC7B NEFH PDILT RBM41 FGD5 FABP2 RP11-93O17.2 PHACTR4 SLC2A6 ZKSCAN3 SOX13 POLR2J3 EIF2S1 RASGRP3 LRRN4CL FAM161A SNRPG NBR2 TTC19 CACNB2 NIP7

Transcription factor: ZNF85 (zinc finger protein 85)
